Transcription factor: madf-2 (MADF domain-containing protein)
Organism: Caenorhabditis elegans
Source: TFLink, small- and large-scale evidence

Targets (19):
- atad-3 (ATPase family AAA domain-containing protein 3)
- atx-2 (Ataxin-2 homolog;Sm domain-containing protein)
- cnk-1 (Connector enhancer of kinase suppressor of ras)
- ears-2 (Nondiscriminating glutamyl-tRNA synthetase EARS2, mitochondrial)
- grk-1 (G protein-coupled receptor kinase 1)
- hmg-1.1 (HMG box domain-containing protein)
- madf-2 (MADF domain-containing protein)
- mrck-1 (Serine/threonine-protein kinase mrck-1;non-specific serine/threonine protein kinase)
- mrps-28 (Mitochondrial Ribosomal Protein, Small)
- nrde-2 (Nuclear exosome regulator NRDE2)
- rpl-15 (Large ribosomal subunit protein eL15)
- rpl-35 (Large ribosomal subunit protein uL29)
- sec-15 (Exocyst complex component 6)
- spcs-3 (Signal peptidase complex subunit 3)
- spe-48 (UBA domain-containing protein)
- sre-23 (Serpentine Receptor, class E (Epsilon))
- tasp-1 (TASPase homolog)
- twk-5 (Potassium channel domain-containing protein)
- wrt-3 (Warthog protein 3)
